# 2-Fluoroadenosine

Organism: Homo sapiens
Source: DSigDB
Evidence: PubChem bioassay activity

Targets (26):
- ATXN2 (ataxin 2): Potency 3.1623 uM
- NR2F2 (nuclear receptor subfamily 2 group F member 2)
- NCOA1 (nuclear receptor coactivator 1)
- OPRM1 (opioid receptor mu 1)
- CFTR (CF transmembrane conductance regulator)
- MDM4 (MDM4 regulator of p53)
- MDM2 (MDM2 proto-oncogene)
- PAX8 (paired box 8)
- GMNN (geminin DNA replication inhibitor): Potency 4.1095 uM
- NCOA2 (nuclear receptor coactivator 2)
- RGS4 (regulator of G protein signaling 4)
- NR2E3 (nuclear receptor subfamily 2 group E member 3)
- TNFRSF10B (TNF receptor superfamily member 10b)
- SMAD3 (SMAD family member 3): Potency 0.5805 uM; Potency 0.7943 uM; Potency 1.1582 uM
- NR5A1 (nuclear receptor subfamily 5 group A member 1)
- TDP1 (tyrosyl-DNA phosphodiesterase 1): Potency 0.058 uM; Potency 0.1636 uM
- IL1B (interleukin 1 beta)
- HIF1A (hypoxia inducible factor 1 subunit alpha)
- NR5A2 (nuclear receptor subfamily 5 group A member 2)
- EPAS1 (endothelial PAS domain protein 1)
- PRNP (prion protein (Kanno blood group))
- NCOA3 (nuclear receptor coactivator 3)
- MITF (melanocyte inducing transcription factor)
- IDH1 (isocitrate dehydrogenase (NADP(+)) 1): Potency 0.6513 uM
- GLP1R (glucagon like peptide 1 receptor): Potency 1.9953 uM
- NFE2L2 (NFE2 like bZIP transcription factor 2): Potency 0.92 uM
